# KEGG_HYPERTROPHIC_CARDIOMYOPATHY_HCM

Organism: Homo sapiens
Source: MSigDB 2026.2.Hs, KEGG legacy pathways

Hypertrophic cardiomyopathy (HCM). Hypertrophic cardiomyopathy (HCM) is a primary myocardial disorder with an autosomal dominant pattern of inheritance that is characterized by hypertrophy of the left ventricles with histological features of myocyte hypertrophy, myofibrillar disarray, and interstitial fibrosis. HCM is one of the most common inherited cardiac disorders, with a prevalence in young adults of 1 in 500. Hundreds of mutations in 11 genes that encode protein constituents of the sarcomere have been identified in HCM. These mutations increase the Ca2+ sensitivity of cardiac myofilaments. Increased myofilament Ca2+ sensitivity is expected to increase the ATP utilization by actomyosin at submaximal Ca2+ concentrations, which might cause an imbalance in energy supply and demand in the heart under severe stress. The inefficient use of ATP suggests that an inability to maintain normal ATP levels could be the central abnormality. This theory might be supported by the discovery of the role of a mutant PRKAG2 gene in HCM, which in active form acts as a central sensing mechanism protecting cells from depletion of ATP supplies. The increase in the myofilament Ca2+ sensitivity well account for the diastolic dysfunction of model animals as well as human patients of HCM. It has been widely proposed that left ventricular hypertrophy is not a primary manifestation but develops as compensatory response to sarcomere dysfunction.

Members (83):
ITGA3 CACNG4 TNNI3 PRKAA1 CACNA2D1 CACNA2D2 TNNC1 CACNG8 ACTB ITGB7 PRKAB2 IL6 ACTG1 ITGA6 TNF SGCB ITGA8 ITGA4 DAG1 ITGB3 CACNG2 DES PRKAG3 CACNG3 MYL3
ITGA11 ATP2A2 ITGAV CACNA1D CACNA2D4 MYBPC3 SGCD ITGA1 ITGA9 MYH6 ACE ITGA10 CACNA2D3 TPM4 ITGB1 ITGB8 TPM3 ITGA5 CACNG7 ACTC1 CACNB1 PRKAB1 CACNA1C TGFB3 LMNA
PRKAG1 ITGA2B CACNG5 CACNG6 CACNB2 DMD SLC8A1 RYR2 PRKAA2 LAMA2 MYH7 EMD IGF1 TPM2 ITGB5 ITGA2 CACNA1F SGCA CACNA1S TGFB2 ITGA7 CACNB3 TPM1 CACNB4 CACNG1
TGFB1 PRKAG2 ITGB6 ITGB4 MYL2 SGCG TTN TNNT2

Exact source: hsa05410
